Intermediate progenitor cell, Cortex
Mus musculus, CellMarker 2.0

Papers: High-throughput sequencing of the transcriptome and chromatin accessibility in the same cell. Nature biotechnology 2019 (PMID 31611697) | Multimodal profiling of the transcriptional regulatory landscape of the developing mouse cortex identifies Neurog2 as a key epigenome remodeler. Nature neuroscience 2022 (PMID 35132236)
Tissue: Cortex
Condition: normal

Marker genes (3):
- Btg2 (BTG anti-proliferation factor 2): experiment (PMID 35132236)
- Eomes (eomesodermin): experiment (PMID 35132236)
- Gadd45g (growth arrest and DNA-damage-inducible 45 gamma): experiment (PMID 31611697)
